# Rectum (part 1 of 5)

Organism: Homo sapiens
Source: Enrichr library Jensen TISSUES
Set type: genes or proteins expressed in a tissue or cell type
Resource: http://tissues.jensenlab.org/

Genes (14717):
61E3, A-575C2, A1BG, A1CF, A2A3Q1, A2BGT6, A2M, A4D104, A4D1Z2, A4D251, A4GALT, A6NFM0, A8MUH5, A8MZ04, AAAS, AACS, AADACL4, AADAT, AAGAB, AAK1, AAMDC, AAMP, AANAT, AAR2, AARD,
AARS1, AARS2, AASDH, AASDHPPT, AASS, AATF, ABAT, ABCA1, ABCA10, ABCA12, ABCA13, ABCA2, ABCA3, ABCA5, ABCA7, ABCA8, ABCA9, ABCB1, ABCB10, ABCB4, ABCB5, ABCB7, ABCB8, ABCB9, ABCC1,
ABCC10, ABCC11, ABCC12, ABCC2, ABCC3, ABCC4, ABCC5, ABCC6, ABCC8, ABCC9, ABCD2, ABCD3, ABCE1, ABCF1, ABCF2, ABCF3, ABCG1, ABCG2, ABCG4, ABCG5, ABCG8, ABHD1, ABHD10, ABHD11, ABHD12,
ABHD12B, ABHD13, ABHD14A-ACY1, ABHD14B, ABHD15, ABHD16A, ABHD16B, ABHD18, ABHD2, ABHD3, ABHD5, ABHD6, ABHD8, ABI1, ABI2, ABI3, ABI3BP, ABITRAM, ABL1, ABL2, ABLIM1, ABLIM2, ABLIM3, ABR, ABRA,
ABRACL, ABRAXAS1, ABRAXAS2, ABTB1, ABTB3, AC002321, AC092811, AC145205, ACAA1, ACAA2, ACACA, ACACB, ACAD8, ACAD9, ACADL, ACADM, ACADS, ACADSB, ACADVL, ACAP1, ACAP2, ACAP3, ACAT1, ACAT2, ACBD3,
ACBD4, ACBD5, ACBD6, ACBD7, ACCS, ACCSL, ACD, ACE, ACE2, ACER1, ACER2, ACHE, ACIN1, ACKR1, ACKR2, ACKR3, ACKR5, ACLY, ACMSD, ACO1, ACO2, ACOD1, ACOT1, ACOT11, ACOT12,
ACOT13, ACOT2, ACOT4, ACOT6, ACOT7, ACOT8, ACOT9, ACOX1, ACOX2, ACOX3, ACOXL, ACP1, ACP2, ACP5, ACP7, ACR, ACRBP, ACSBG1, ACSBG2, ACSF2, ACSF3, ACSL1, ACSL3, ACSL4, ACSL5,
ACSL6, ACSM1, ACSM2A, ACSM2B, ACSM3, ACSM4, ACSM6, ACSS1, ACSS2, ACSS3, ACTA1, ACTA2, ACTB, ACTBL2, ACTC1, ACTG1, ACTG2, ACTL6A, ACTL6B, ACTL7A, ACTL8, ACTL9, ACTMAP, ACTN1, ACTN2,
ACTN4, ACTR10, ACTR1A, ACTR1B, ACTR2, ACTR3, ACTR3B, ACTR3C, ACTR5, ACTR6, ACTRT2, ACTRT3, ACVR1, ACVR1B, ACVR1C, ACVR2A, ACVR2B, ACVRL1, ACY1, ACY3, ACYP1, ACYP2, ADA, ADA2, ADAD1,
ADAD2, ADAM10, ADAM12, ADAM15, ADAM17, ADAM19, ADAM2, ADAM22, ADAM23, ADAM29, ADAM30, ADAM32, ADAM7, ADAM8, ADAM9, ADAMDEC1, ADAMTS10, ADAMTS12, ADAMTS13, ADAMTS14, ADAMTS15, ADAMTS18, ADAMTS19, ADAMTS2, ADAMTS20,
ADAMTS3, ADAMTS4, ADAMTS5, ADAMTS6, ADAMTS7, ADAMTS9, ADAMTSL1, ADAMTSL2, ADAMTSL3, ADAMTSL4, ADAMTSL4-AS1, ADAMTSL5, ADAR, ADARB1, ADARB2, ADAT1, ADAT2, ADAT3, ADCK1, ADCK2, ADCK5, ADCY1, ADCY10, ADCY2, ADCY3,
ADCY4, ADCY6, ADCY7, ADCY8, ADCY9, ADCYAP1R1, ADD1, ADD2, ADD3, ADGRA2, ADGRA3, ADGRB1, ADGRB3, ADGRD1, ADGRD2, ADGRE1, ADGRE2, ADGRE3, ADGRE5, ADGRF1, ADGRF2P, ADGRF3, ADGRF4, ADGRF5, ADGRG1,
ADGRG3, ADGRG4, ADGRG5, ADGRG7, ADGRL2, ADGRL3, ADH1A, ADH1B, ADH4, ADH5, ADH6, ADHFE1, ADI1, ADIG, ADIPOQ, ADIPOR2, ADIRF, ADISSP, ADK, ADM2, ADNP, ADO, ADORA2A, ADORA3, ADPGK,
ADPRH, ADPRM, ADPRS, ADRA1A, ADRA2C, ADRB2, ADRM1, ADSL, ADSS1, ADSS2, ADTRP, AEBP1, AEBP2, AEN, AFAP1, AFAP1L1, AFAP1L2, AFDN, AFF2, AFF3, AFF4, AFG1L, AFG2A, AFG2B, AFG3L2,
AFM, AFMID, AFP, AFTPH, AGA, AGAP1, AGAP2, AGAP3, AGAP4, AGAP5, AGAP6, AGAP7P, AGBL1, AGBL2, AGBL3, AGBL4, AGBL5, AGFG1, AGFG2, AGGF1, AGK, AGL, AGMAT, AGMO, AGO1,
AGO2, AGO3, AGO4, AGPAT1, AGPAT2, AGPAT3, AGPAT4, AGPAT5, AGPS, AGR2, AGR3, AGRN, AGRP, AGT, AGTPBP1, AGTR2, AGTRAP, AHCTF1, AHCY, AHCYL1, AHCYL2, AHDC1, AHI1, AHNAK, AHNAK2,
AHR, AHSA1, AHSA2P, AHSG, AIDA, AIF1, AIF1L, AIFM1, AIFM2, AIFM3, AIG1, AIM2, AIMP1, AIMP2, AIP, AIRE, AIRIM, AJAP1, AJM1, AJUBA, AK096379, AK1, AK2, AK3, AK4,
AK5, AK8, AK9, AKAIN1, AKAP1, AKAP10, AKAP11, AKAP12, AKAP13, AKAP14, AKAP17A, AKAP19, AKAP3, AKAP5, AKAP6, AKAP7, AKAP8, AKAP8L, AKAP9, AKIRIN1, AKNAD1, AKR1A1, AKR1B1, AKR1B10, AKR1B15,
AKR1C1, AKR1C2, AKR1C3, AKR1C4, AKR1C8, AKR1D1, AKR1E2, AKR7A2, AKR7A3, AKT1, AKT1S1, AKT2, AKT3, AKTIP, AL137798, AL354898, AL583828, AL592170, ALAD, ALAS1, ALAS2, ALB, ALCAM, ALDH16A1, ALDH18A1,
ALDH1A1, ALDH1A2, ALDH1A3, ALDH1B1, ALDH1L1, ALDH1L2, ALDH2, ALDH3A1, ALDH3A2, ALDH3B2, ALDH4A1, ALDH5A1, ALDH6A1, ALDH7A1, ALDH8A1, ALDH9A1, ALDOA, ALDOB, ALDOC, ALG1, ALG10, ALG10B, ALG12, ALG13, ALG14,
ALG2, ALG3, ALG5, ALG8, ALG9, ALK, ALKAL1, ALKBH1, ALKBH2, ALKBH3, ALKBH4, ALKBH5, ALKBH7, ALKBH8, ALLC, ALMS1, ALOX12, ALOX12B, ALOX15, ALOX5, ALOX5AP, ALOXE3, ALPG, ALPI, ALPK1,
ALPK2, ALPK3, ALPL, ALS2, ALS2CL, ALX1, ALYREF, AMACR, AMBP, AMBRA1, AMD1, AMDHD2, AMELX, AMELY, AMER3, AMFR, AMH, AMIGO1, AMIGO2, AMN, AMN1, AMOT, AMOTL1, AMOTL2, AMPD1,
AMPD2, AMPD3, AMPH, AMT, AMTN, AMY1A, AMY1B, AMY1C, AMY2A, AMY2B, AMZ1, AMZ2, ANAPC1, ANAPC10, ANAPC11, ANAPC13, ANAPC15, ANAPC16, ANAPC2, ANAPC4, ANAPC5, ANAPC7, ANG, ANGPT1, ANGPT2,
ANGPT4, ANGPTL1, ANGPTL2, ANGPTL5, ANGPTL6, ANK1, ANK2, ANK3, ANKAR, ANKEF1, ANKFN1, ANKFY1, ANKHD1, ANKIB1, ANKK1, ANKLE2, ANKMY1, ANKMY2, ANKRD10, ANKRD11, ANKRD12, ANKRD13A, ANKRD13B, ANKRD13C, ANKRD13C-DT,
ANKRD13D, ANKRD16, ANKRD17, ANKRD18A, ANKRD18B, ANKRD2, ANKRD20A2P, ANKRD20A4P, ANKRD22, ANKRD23, ANKRD24, ANKRD26, ANKRD27, ANKRD28, ANKRD29, ANKRD30A, ANKRD30B, ANKRD31, ANKRD33, ANKRD33B, ANKRD34A, ANKRD34B, ANKRD34C, ANKRD35, ANKRD37,
ANKRD39, ANKRD40, ANKRD44, ANKRD45, ANKRD46, ANKRD49, ANKRD50, ANKRD52, ANKRD53, ANKRD55, ANKRD6, ANKRD61, ANKRD62, ANKRD7, ANKS1A, ANKS1B, ANKS3, ANKS4B, ANKS6, ANKUB1, ANKZF1, ANLN, ANO10, ANO2, ANO3,
ANO4, ANO5, ANO6, ANO8, ANO9, ANOS1, ANP32A, ANP32B, ANP32D, ANP32E, ANPEP, ANTKMT, ANTXR1, ANTXR2, ANXA1, ANXA10, ANXA11, ANXA13, ANXA2, ANXA2R, ANXA3, ANXA4, ANXA5, ANXA6, ANXA7,
ANXA8, ANXA8L1, ANXA9, AOAH, AOC1, AOC2, AOC3, AOPEP, AOX1, AP1AR, AP1B1, AP1G1, AP1G2, AP1M1, AP1M2, AP1S1, AP1S2, AP2A1, AP2A2, AP2B1, AP2M1, AP2S1, AP3B1, AP3B2, AP3D1,
AP3M1, AP3M2, AP3S1, AP4B1, AP4E1, AP4S1, AP5M1, AP5S1, AP5Z1, APAF1, APBA1, APBA2, APBA3, APBB1, APBB1IP, APBB2, APC, APCDD1, APCS, APEH, APEX1, APH1A, API5, APIP, APLF,
APLP1, APLP2, APMAP, APOA1, APOA2, APOA4, APOB, APOBEC3A, APOBEC3C, APOBEC3D, APOBEC3F, APOBEC3G, APOBR, APOC1, APOC2, APOC3, APOD, APOE, APOH, APOL1, APOL2, APOL4, APOL5, APOL6, APOLD1,
APOO, APOOL, APP, APPL1, APPL2, APRG1, APRT, APTX, AQP1, AQP11, AQP12A, AQP12B, AQP4, AQP5, AQP6, AQP7, AQP8, AQR, ARAF, ARAP1, ARAP2, ARAP3, ARB2A, ARC, ARCN1,
AREG, ARF1, ARF3, ARF4, ARF5, ARF6, ARFGAP1, ARFGAP2, ARFGAP3, ARFGEF1, ARFGEF2, ARFGEF3, ARFIP1, ARFIP2, ARFRP1, ARG1, ARG2, ARGLU1, ARHGAP1, ARHGAP10, ARHGAP11A, ARHGAP11B, ARHGAP12, ARHGAP15, ARHGAP17,
ARHGAP18, ARHGAP19, ARHGAP20, ARHGAP21, ARHGAP22, ARHGAP23, ARHGAP24, ARHGAP25, ARHGAP26, ARHGAP27, ARHGAP29, ARHGAP30, ARHGAP31, ARHGAP32, ARHGAP33, ARHGAP35, ARHGAP36, ARHGAP39, ARHGAP4, ARHGAP40, ARHGAP42, ARHGAP44, ARHGAP45, ARHGAP5, ARHGAP6,
ARHGAP9, ARHGDIA, ARHGDIB, ARHGDIG, ARHGEF1, ARHGEF10L, ARHGEF11, ARHGEF12, ARHGEF15, ARHGEF16, ARHGEF17, ARHGEF18, ARHGEF2, ARHGEF25, ARHGEF26, ARHGEF28, ARHGEF3, ARHGEF33, ARHGEF35, ARHGEF37, ARHGEF38, ARHGEF39, ARHGEF40, ARHGEF5, ARHGEF6,
ARHGEF7, ARHGEF9, ARID1A, ARID1B, ARID3B, ARID4A, ARID5A, ARID5B, ARIH1, ARIH2, ARK2C, ARK2N, ARL1, ARL10, ARL11, ARL13A, ARL13B, ARL14EP, ARL15, ARL16, ARL17B, ARL2, ARL2BP, ARL3, ARL4C,
ARL4D, ARL5A, ARL5B, ARL5C, ARL6, ARL6IP1, ARL6IP4, ARL6IP5, ARL6IP6, ARL8A, ARL8B, ARLN, ARMC1, ARMC10, ARMC2, ARMC3, ARMC5, ARMC6, ARMC7, ARMC8, ARMC9, ARMCX1, ARMCX3, ARMCX4, ARMCX6,
ARMH1, ARMH3, ARMH4, ARNT, ARNT2, ARPC1A, ARPC2, ARPC3, ARPC4, ARPC5, ARPC5L, ARPIN, ARPP19, ARPP21, ARRB1, ARRB2, ARRDC1, ARRDC1-AS1, ARRDC2, ARRDC4, ARRDC5, ARSA, ARSB, ARSD, ARSF,
ARSH, ARSK, ARSL, ART1, ART4, ARVCF, AS3MT, ASAH1, ASAP1, ASAP2, ASB1, ASB10, ASB12, ASB13, ASB15, ASB3, ASB5, ASB6, ASB7, ASB8, ASB9, ASCC1, ASCC2, ASCC3, ASCL3,
ASCL4, ASF1A, ASGR1, ASH1L, ASH2L, ASIC2, ASIC3, ASIC4, ASIP, ASL, ASMTL, ASNS, ASNSD1, ASPA, ASPDH, ASPH, ASPHD1, ASPM, ASPN, ASPRV1, ASPSCR1, ASRGL1, ASS1, ASTE1, ASTL,
ASTN2, ASXL1, ASXL3, ASZ1, ATAD1, ATAD2, ATAD2B, ATAD3A, ATAD3B, ATAD3C, ATAD5, ATE1, ATF1, ATF2, ATF3, ATF4, ATF5, ATF7IP, ATF7IP2, ATG10, ATG101, ATG12, ATG14, ATG16L1, ATG2A,
ATG2B, ATG3, ATG4A, ATG4B, ATG4C, ATG4D, ATG5, ATG7, ATG9A, ATIC, ATL1, ATL2, ATL3, ATM, ATMIN, ATN1, ATOH7, ATOSA, ATOSB, ATOX1, ATP10A, ATP10D, ATP11A, ATP11AUN, ATP11B,
ATP11C, ATP12A, ATP13A1, ATP13A2, ATP13A3, ATP13A4, ATP13A5, ATP1A1, ATP1A2, ATP1A3, ATP1A4, ATP1B1, ATP1B3, ATP1B4, ATP23, ATP2A1, ATP2A2, ATP2A3, ATP2B1, ATP2B2, ATP2B3, ATP2B4, ATP2C1, ATP2C2, ATP4A,
ATP4B, ATP5F1A, ATP5F1B, ATP5F1C, ATP5F1D, ATP5F1E, ATP5F1EP2, ATP5IF1, ATP5MC1, ATP5MC2, ATP5MC3, ATP5ME, ATP5MF, ATP5MG, ATP5MJ, ATP5MK, ATP5PB, ATP5PD, ATP5PF, ATP5PO, ATP6AP1, ATP6AP1L, ATP6AP2, ATP6V0A1, ATP6V0A2,
ATP6V0A4, ATP6V0C, ATP6V0D1, ATP6V0D2, ATP6V1A, ATP6V1B1, ATP6V1B2, ATP6V1C1, ATP6V1C2, ATP6V1D, ATP6V1E1, ATP6V1F, ATP6V1G1, ATP6V1G2, ATP6V1H, ATP7A, ATP7B, ATP8A1, ATP8A2, ATP8B1, ATP8B2, ATP8B3, ATP8B4, ATP9A, ATP9B,
ATPAF2, ATRIP, ATRN, ATRNL1, ATRX, ATXN1, ATXN10, ATXN2, ATXN2L, ATXN3, ATXN3L, ATXN7, ATXN7L1, ATXN7L2, ATXN7L3, AUH, AUP1, AURKA, AURKAIP1, AURKB, AURKC, AUTS2, AVEN, AVIL, AVL9,
AVPI1, AVPR1B, AVPR2, AXDND1, AXIN1, AXIN2, AXL, AZGP1, AZI2, AZIN1, AZIN2, AZU1, B1AKH7, B2M, B3GALNT1, B3GALNT2, B3GALT2, B3GALT5, B3GAT1, B3GAT2, B3GAT3, B3GLCT, B3GNT1, B3GNT3, B3GNT4,
B3GNT7, B3GNT8, B3GNT9, B4DH84, B4DLE8, B4DNW2, B4DUG6, B4GALNT1, B4GALNT2, B4GALNT3, B4GALNT4, B4GALT1, B4GALT2, B4GALT3, B4GALT4, B4GALT6, B4GALT7, B5MC12, B7WPI5, B8ZZR3, B8ZZS3, B8ZZY5, B9A007, B9A019, B9D1,
B9D2, BAALC, BAAT, BABAM1, BABAM2, BACE1, BACE2, BACH1, BACH2, BAD, BAG1, BAG2, BAG3, BAG4, BAG5, BAG6, BAHCC1, BAHD1, BAIAP2, BAIAP2L1, BAIAP2L2, BAIAP3, BAK1, BAMBI, BANF1,
BANF2, BAP1, BARD1, BARHL1, BARHL2, BASP1, BATF2, BAX, BAZ1A, BAZ1B, BAZ2A, BAZ2B, BBC3, BBLN, BBOF1, BBOX1, BBS1, BBS12, BBS2, BBS4, BBS5, BBS9, BBX, BCAM, BCAN,
BCAP29, BCAP31, BCAR1, BCAR3, BCAS1, BCAS2, BCAS3, BCAS4, BCAT1, BCAT2, BCDIN3D, BCHE, BCKDHA, BCKDHB, BCKDK, BCL10, BCL11A, BCL2, BCL2L1, BCL2L10, BCL2L11, BCL2L12, BCL2L13, BCL2L14, BCL2L15,
BCL2L2, BCL3, BCL6, BCL6B, BCL7A, BCL7B, BCL7C, BCL9, BCL9L, BCLAF1, BCLAF3, BCO1, BCO2, BCORL1, BCR, BCS1L, BDH1, BDH2, BDKRB1, BDNF, BDP1, BEAN1, BECN1, BEGAIN, BEND3,
BEND4, BEND5, BEND6, BEST2, BEST3, BET1, BET1L, BEX1, BEX2, BEX3, BEX4, BFAR, BFSP1, BGN, BHLHA9, BHLHE22, BHLHE23, BHLHE40, BHMT2, BICC1, BICD1, BICD2, BICDL2, BICRA, BICRAL,
BID, BIN1, BIN2, BIN3, BIRC2, BIRC3, BIRC5, BIRC6, BIRC7, BIRC8, BIVM, BKGD, BLACE, BLK, BLM, BLMH, BLNK, BLOC1S1, BLOC1S2, BLOC1S3, BLOC1S4, BLOC1S5, BLTP1, BLTP2, BLTP3A,
BLTP3B, BLVRA, BLVRB, BLZF1, BMAL1, BMERB1, BMF, BMI1, BMP1, BMP2K, BMP3, BMP4, BMP5, BMP6, BMPER, BMPR1A, BMPR1B, BMPR2, BMS1, BMX, BNC2, BNIP1, BNIP3, BNIP3L, BNIPL,
BOC, BOD1, BOD1L1, BOK, BOLA1, BOLA2, BOLA2B, BOLA3, BORA, BORCS5, BORCS6, BORCS7, BORCS8-MEF2B, BPGM, BPHL, BPI, BPIFB2, BPIFB3, BPIFB6, BPIFC, BPNT1, BPNT2, BPTF, BRAF, BRAP,
BRAT1, BRCA1, BRCA2, BRCC3, BRD10, BRD3, BRD4, BRD7, BRD8, BRD9, BRDT, BRF1, BRF2, BRI3, BRI3BP, BRICD5, BRINP2, BRINP3, BRIP1, BRIX1, BRME1, BRMS1, BROX, BRPF1, BRPF3,
BRS3, BRSK2, BRWD1, BSCL2, BSDC1, BSG, BSN, BSND, BSPH1, BSPRY, BST1, BST2, BSX, BTAF1, BTBD1, BTBD18, BTBD3, BTBD7, BTBD8, BTD, BTF3, BTF3L4, BTG3, BTK, BTN1A1,
BTN2A1, BTN2A2, BTN3A1, BTN3A2, BTN3A3, BTNL8, BTNL9, BTRC, BUB1, BUB1B, BUB3, BUD13, BUD23, BUD31, BYSL, BZW1, BZW2, C10orf55, C10orf62, C10orf67, C10orf71, C10orf88, C10orf90, C10orf95, C11orf24,
C11ORF48, C11orf52, C11orf58, C11orf65, C11orf68, C11orf86, C11orf91, C11orf96, C12orf42, C12orf43, C12orf57, C12orf60, C12orf71, C12orf76, C14orf119, C14orf132, C14orf180, C14orf39, C14orf93, C15orf32, C15orf40, C15orf62, C16orf46, C16orf54, C16orf78,
C16orf86, C16orf89, C16orf96, C17orf100, C17orf58, C17orf67, C17orf75, C17orf78, C18orf32, C18orf54, C18orf63, C19orf12, C19orf18, C19orf25, C19orf33, C19orf38, C19orf44, C19orf47, C19orf48P, C19orf53, C19orf73, C19orf81, C1D, C1GALT1, C1GALT1C1,
C1orf116, C1orf141, C1orf159, C1orf162, C1orf174, C1orf185, C1orf198, C1orf21, C1orf216, C1orf220, C1orf226, C1orf35, C1orf50, C1orf52, C1orf54, C1orf56, C1orf87, C1orf94, C1QA, C1QB, C1QBP, C1QC, C1QL2, C1QTNF1, C1QTNF12,
C1QTNF2, C1QTNF3, C1QTNF4, C1QTNF6, C1QTNF7, C1QTNF9, C1QTNF9B, C1R, C1RL, C1S, C2, C20orf144, C20orf202, C20orf96, C21orf140, C21orf58, C21orf91, C22orf15, C22orf23, C22orf42, C22orf46P, C2CD2, C2CD2L, C2CD3, C2CD4B,
C2CD4C, C2CD5, C2orf15, C2orf66, C2orf68, C2orf69, C2orf72, C2orf76, C2orf80, C3, C3AR1, C3orf18, C3orf36, C3orf38, C3orf49, C3orf52, C3orf62, C3orf70, C4A, C4B, C4BPA, C4BPB, C4orf36, C5, C5AR1,
C5AR2, C5orf15, C5orf22, C5orf24, C5orf34, C5orf46, C5orf47, C5orf52, C5orf58, C5orf63, C6, C6orf118, C6orf120, C6orf132, C6orf136, C6orf163, C6orf52, C6orf58, C6orf62, C6orf89, C7, C7orf25, C7orf57, C8A, C8B,
C8G, C8orf33, C8orf34, C8orf44, C8orf48, C8orf58, C8orf76, C8orf82, C9, C9J1J8, C9J9V8, C9JKK2, C9JYP6, C9orf152, C9orf153, C9orf163, C9orf40, C9orf43, C9orf57, C9orf72, C9orf78, CA1, CA11, CA12, CA13,
CA14, CA2, CA3, CA4, CA5B, CA6, CA7, CA8, CAAP1, CAB39, CAB39L, CABCOCO1, CABIN1, CABLES1, CABLES2, CABP1, CABP5, CABP7, CABS1, CABYR, CACFD1, CACHD1, CACNA1B, CACNA1D, CACNA1E,
CACNA1G, CACNA1H, CACNA1S, CACNA2D1, CACNA2D2, CACNA2D4, CACNB1, CACNB4, CACNG1, CACNG4, CACNG5, CACNG6, CACTIN, CACYBP, CAD, CADM1, CADM2, CADM3, CADM4, CADPS, CAGE1, CALB1, CALB2, CALCOCO1, CALCOCO2,
CALCR, CALCRL, CALD1, CALHM1, CALHM3, CALHM4, CALHM5, CALHM6, CALM1, CALM2, CALM3, CALML3, CALML4, CALML5, CALML6, CALN1, CALR, CALU, CALY, CAMK1, CAMK1D, CAMK1G, CAMK2A, CAMK2D, CAMK2G,
CAMK4, CAMKK1, CAMKK2, CAMKV, CAMLG, CAMP, CAMSAP1, CAMSAP2, CAMSAP3, CAMTA1, CAMTA2, CAND1, CAND2, CANT1, CANX, CAP1, CAP2, CAPG, CAPN1, CAPN10, CAPN11, CAPN12, CAPN13, CAPN14, CAPN15,
CAPN2, CAPN3, CAPN5, CAPN6, CAPN7, CAPN8, CAPN9, CAPNS1, CAPRIN1, CAPRIN2, CAPS2, CAPSL, CAPZA1, CAPZA2, CAPZA3, CAPZB, CARD10, CARD11, CARD14, CARD16, CARD19, CARD6, CARD8, CARF, CARHSP1,
CARM1, CARMIL1, CARMIL2, CARMIL3, CARNMT1, CARS1, CARS2, CARTPT, CASC3, CASD1, CASK, CASKIN1, CASKIN2, CASP1, CASP10, CASP14, CASP16P, CASP2, CASP3, CASP4, CASP5, CASP6, CASP7, CASP8, CASP9,
CASQ1, CASQ2, CASS4, CAST, CASTOR1, CASTOR2, CASTOR3P, CASZ1, CAT, CATIP, CATSPER2, CATSPERB, CATSPERE, CATSPERG, CATSPERQ, CATSPERT, CATSPERZ, CAV1, CAV2, CAV3, CAVIN1, CAVIN2, CAVIN3, CAVIN4, CBFA2T2,
CBFB, CBL, CBLB, CBLIF, CBLL1, CBR1, CBR3, CBR4, CBX1, CBX2, CBX3, CBX4, CBX5, CBX6, CBX7, CBX8, CC2D1A, CC2D1B, CCAR1, CCAR2, CCBE1, CCDC102A, CCDC102B, CCDC106, CCDC110,
CCDC112, CCDC116, CCDC117, CCDC12, CCDC120, CCDC121, CCDC122, CCDC124, CCDC125, CCDC126, CCDC127, CCDC13, CCDC136, CCDC137, CCDC138, CCDC14, CCDC140, CCDC141, CCDC144A, CCDC144NL, CCDC146, CCDC148, CCDC149, CCDC15, CCDC150,
CCDC152, CCDC154, CCDC157, CCDC158, CCDC159, CCDC160, CCDC167, CCDC170, CCDC171, CCDC172, CCDC174, CCDC175, CCDC178, CCDC18, CCDC180, CCDC181, CCDC182, CCDC184, CCDC185, CCDC186, CCDC190, CCDC191, CCDC198, CCDC22, CCDC24,
CCDC25, CCDC27, CCDC28A, CCDC28B, CCDC30, CCDC32, CCDC34, CCDC38, CCDC40, CCDC42, CCDC43, CCDC47, CCDC50, CCDC51, CCDC57, CCDC59, CCDC6, CCDC61, CCDC62, CCDC63, CCDC66, CCDC68, CCDC69, CCDC7, CCDC70,
CCDC71, CCDC73, CCDC77, CCDC78, CCDC8, CCDC80, CCDC81, CCDC82, CCDC83, CCDC85A, CCDC85B, CCDC85C, CCDC86, CCDC87, CCDC88B, CCDC88C, CCDC89, CCDC9, CCDC90B, CCDC91, CCDC92, CCDC93, CCDC97, CCDC9B, CCIN,
CCK, CCKAR, CCKBR, CCL1, CCL14, CCL15-CCL14, CCL17, CCL2, CCL23, CCL4, CCL8, CCM2, CCN1, CCN2, CCN4, CCNA2, CCNB1, CCNB2, CCNB3, CCNC, CCND2, CCNDBP1, CCNE1, CCNE2, CCNG1,
CCNG2, CCNH, CCNI, CCNI2, CCNJL, CCNK, CCNL1, CCNL2, CCNO, CCNP, CCNQ, CCNT1, CCNT2, CCNY, CCNYL1, CCP110, CCR10, CCR4, CCR6, CCR9, CCRL2, CCS, CCSAP, CCSER1, CCSER2,
CCT2, CCT3, CCT4, CCT5, CCT6A, CCT6B, CCT7, CCT8, CCT8L2, CCZ1, CCZ1B, CD101, CD109, CD14, CD151, CD163, CD163L1, CD164, CD177, CD180, CD1A, CD1B, CD1E, CD2, CD200,
CD209, CD22, CD244, CD247, CD248, CD27, CD274, CD276, CD2AP, CD2BP2, CD300A, CD300E, CD300LD, CD300LD-AS1, CD300LF, CD300LG, CD302, CD33, CD34, CD36, CD37, CD38, CD3E, CD3G, CD4,
CD40, CD44, CD46, CD47, CD48, CD5, CD53, CD55, CD58, CD59, CD5L, CD6, CD63, CD68, CD7, CD70, CD74, CD79A, CD79B, CD81, CD82, CD83, CD84, CD86, CD8B,
CD9, CD93, CD99, CD99L2, CDA, CDAN1, CDC123, CDC14A, CDC16, CDC20, CDC20B, CDC23, CDC25A, CDC25B, CDC25C, CDC26, CDC27, CDC34, CDC37, CDC37L1, CDC40, CDC42, CDC42BPA, CDC42BPB, CDC42BPG,
CDC42EP1, CDC42EP2, CDC42EP3, CDC42EP4, CDC42SE1, CDC42SE2, CDC45, CDC50A, CDC50B, CDC5L, CDC6, CDC7, CDC73, CDCA2, CDCA3, CDCA5, CDCA7, CDCA7L, CDCA8, CDCP1, CDH1, CDH10, CDH11, CDH12, CDH13,
CDH17, CDH18, CDH19, CDH2, CDH20, CDH23, CDH26, CDH3, CDH4, CDH5, CDH6, CDH7, CDH8, CDH9, CDHR1, CDHR2, CDHR4, CDHR5, CDIN1, CDIP1, CDIPT, CDK1, CDK11A, CDK12, CDK13,
CDK14, CDK15, CDK16, CDK17, CDK18, CDK19, CDK2, CDK20, CDK2AP1, CDK2AP2, CDK4, CDK5, CDK5RAP2, CDK5RAP3, CDK6, CDK7, CDK9, CDKL2, CDKL3, CDKL4, CDKL5, CDKN1A, CDKN1B, CDKN1C, CDKN2A,
CDKN2AIP, CDKN2B, CDKN2C, CDKN2D, CDKN3, CDNF, CDON, CDPF1, CDR2, CDR2L, CDRT4, CDS1, CDS2, CDT1, CDV3, CDX1, CDX2, CDX4, CDYL, CDYL2, CEACAM1, CEACAM16, CEACAM18, CEACAM19, CEACAM21,
CEACAM3, CEACAM4, CEACAM5, CEACAM6, CEACAM7, CEACAM8, CEBPB, CEBPG, CEBPZ, CEBPZOS, CECR2, CELA3A, CELA3B, CELF1, CELF2, CELF3, CELF4, CELF5, CELF6, CELSR2, CELSR3, CEMIP, CEMIP2, CEMP1, CENATAC,
CEND1, CENPA, CENPB, CENPBD1P, CENPC, CENPE, CENPF, CENPH, CENPI, CENPL, CENPM, CENPP, CENPT, CENPU, CENPV, CEP104, CEP112, CEP120, CEP126, CEP128, CEP135, CEP15, CEP152, CEP162, CEP164,
CEP170, CEP170B, CEP19, CEP192, CEP20, CEP250, CEP290, CEP295, CEP350, CEP41, CEP44, CEP55, CEP57, CEP57L1, CEP63, CEP68, CEP70, CEP72, CEP76, CEP78, CEP83, CEP85, CEP85L, CEP97, CEPT1,
CERCAM, CERKL, CERS2, CERS3, CERS4, CERS5, CERS6, CERT1, CES1, CES2, CES3, CES4A, CES5A, CETN1, CETN2, CETN3, CFAP107, CFAP119, CFAP126, CFAP141, CFAP144, CFAP144P1, CFAP157, CFAP161, CFAP20,
CFAP206, CFAP210, CFAP221, CFAP251, CFAP263, CFAP276, CFAP299, CFAP300, CFAP36, CFAP410, CFAP418, CFAP43, CFAP45, CFAP46, CFAP47, CFAP52, CFAP53, CFAP54, CFAP57, CFAP58, CFAP61, CFAP65, CFAP70, CFAP73, CFAP90,
CFAP92, CFAP95, CFAP96, CFAP97, CFAP97D1, CFB, CFD, CFDP1, CFH, CFHR1, CFHR2, CFHR3, CFHR5, CFI, CFL1, CFL2, CFLAR, CFP, CFTR, CGAS, CGB2, CGB7, CGB8, CGGBP1, CGN,
CGNL1, CGREF1, CGRRF1, CHAC1, CHAC2, CHAD, CHADL, CHAF1A, CHAF1B, CHAMP1, CHAT, CHCHD1, CHCHD2, CHCHD3, CHCHD4, CHCHD5, CHCHD6, CHCHD7, CHD1, CHD1L, CHD2, CHD3, CHD4, CHD5, CHD7,
CHD9, CHDH, CHEK2, CHERP, CHGA, CHGB, CHI3L2, CHIA, CHIC1, CHIC2, CHID1, CHIT1, CHKA, CHL1, CHLSN, CHM, CHML, CHMP1A, CHMP2A, CHMP2B, CHMP3, CHMP4B, CHMP4C, CHMP5, CHMP6,
CHMP7, CHN1, CHN2, CHODL, CHORDC1, CHP1, CHP2, CHPF, CHPF2, CHPT1, CHRD, CHRDL1, CHRDL2, CHRM2, CHRM3, CHRM4, CHRNA1, CHRNA10, CHRNA3, CHRNA4, CHRNA5, CHRNA7, CHRNB1, CHRNB3, CHST10,
CHST11, CHST12, CHST15, CHST2, CHST3, CHST4, CHST5, CHST7, CHST8, CHST9, CHSY3, CHTF18, CHTF8, CHTOP, CHUK, CHURC1-FNTB, CIAO1, CIAO2A, CIAO2B, CIAO3, CIAPIN1, CIART, CIB1, CIB2, CIB3,
CIB4, CIBAR1, CIBAR2, CIC, CIDEB, CIDEC, CIITA, CILK1, CILP, CILP2, CIMAP1A, CIMAP1D, CIMAP2, CIMAP3, CIMIP1, CIMIP2A, CIMIP4, CIMIP6, CIP2A, CIRBP, CIROZ, CISD1, CISD2, CISD3, CISH,
CIT, CITED2, CIZ1, CKAP2, CKAP2L, CKAP4, CKAP5, CKB, CKM, CKMT1A, CKMT1B, CKMT2, CKS2, CLASP1, CLASP2, CLASRP, CLBA1, CLC, CLCA1, CLCA4, CLCC1, CLCF1, CLCN2, CLCN3, CLCN4,
CLCN5, CLCN6, CLCN7, CLCNKA, CLCNKB, CLDN1, CLDN10, CLDN11, CLDN12, CLDN15, CLDN18, CLDN3, CLDN4, CLDN5, CLDN6, CLDN7, CLDN8, CLDN9, CLDND1, CLDND2, CLEC11A, CLEC12A, CLEC14A, CLEC16A, CLEC18A,
CLEC18B, CLEC18C, CLEC1A, CLEC2A, CLEC2D, CLEC3A, CLEC3B, CLEC4C, CLEC4D, CLEC4E, CLEC7A, CLGN, CLHC1, CLIC1, CLIC2, CLIC4, CLIC5, CLIC6, CLINT1, CLIP1, CLIP2, CLIP3, CLK2, CLK3, CLK4,
CLMB, CLMN, CLMP, CLN5, CLN6, CLNK, CLNS1A, CLOCK, CLP1, CLPB, CLPP, CLPSL2, CLPTM1, CLPTM1L, CLPX, CLRN1, CLRN2, CLRN3, CLSTN1, CLSTN3, CLTA, CLTB, CLTC, CLU, CLUH,
CLUL1, CLVS1, CLXN, CLYBL, CMA1, CMAS, CMBL, CMC1, CMC2, CMC4, CMKLR2, CMPK1, CMPK2, CMSS1, CMTM1, CMTM4, CMTM6, CMTM7, CMTM8, CMTR1, CMTR2, CMYA5, CNBD1, CNBD2, CNBP,
CNDP2, CNEP1R1, CNGA2, CNIH1, CNIH2, CNIH3, CNIH4, CNKSR1, CNKSR2, CNKSR3, CNMD, CNN1, CNN2, CNN3, CNNM1, CNNM2, CNNM3, CNNM4, CNOT1, CNOT10, CNOT11, CNOT12, CNOT3, CNOT4, CNOT6,
CNOT6L, CNOT8, CNOT9, CNP, CNPY1, CNPY2, CNPY3, CNPY4, CNR1, CNR2, CNRIP1, CNST, CNTD1, CNTF, CNTFR, CNTLN, CNTN1, CNTN2, CNTN5, CNTN6, CNTNAP2, CNTNAP3, CNTNAP3B, CNTNAP4, CNTRL,
CNTROB, COA1, COA3, COA4, COA5, COA6, COA7, COASY, COBL, COBLL1, COCH, COG1, COG2, COG3, COG4, COG5, COG6, COG7, COG8, COIL, COL10A1, COL11A1, COL12A1, COL13A1, COL14A1,
COL15A1, COL16A1, COL17A1, COL18A1, COL19A1, COL1A1, COL1A2, COL20A1, COL21A1, COL22A1, COL23A1, COL24A1, COL25A1, COL27A1, COL28A1, COL2A1, COL3A1, COL4A1, COL4A2, COL4A3, COL4A5, COL4A6, COL5A1, COL5A2, COL5A3,
COL6A1, COL6A2, COL6A3, COL6A5, COL6A6, COL8A1, COL9A2, COL9A3, COLCA1, COLEC10, COLEC11, COLEC12, COLGALT1, COLGALT2, COMMD1, COMMD10, COMMD2, COMMD3, COMMD4, COMMD5, COMMD6, COMMD7, COMMD8, COMMD9, COMP,
COMT, COMTD1, COPA, COPB1, COPB2, COPE, COPG1, COPG2, COPRS, COPS2, COPS3, COPS4, COPS5, COPS6, COPS7A, COPS7B, COPS8, COPS9, COPZ1, COPZ2, COQ10A, COQ10B, COQ3, COQ4, COQ5,
COQ6, COQ7, COQ8A, COQ8B, COQ9, CORO1A, CORO1B, CORO1C, CORO2A, CORO2B, CORO6, CORO7-PAM16, COTL1, COX10, COX11, COX14, COX15, COX16, COX17, COX18, COX19, COX20, COX4I1, COX4I2, COX5A,
COX5B, COX6A1, COX6A1P2, COX6B1, COX6C, COX7A2, COX7A2L, COX7B, COX7C, COX8A, COXFA4, COXFA4L3, CP, CPA1, CPA2, CPA3, CPA4, CPA5, CPAMD8, CPB1, CPB2, CPD, CPE, CPEB1, CPEB4,
CPED1, CPLANE1, CPLANE2, CPM, CPN1, CPN2, CPNE1, CPNE2, CPNE3, CPNE4, CPNE5, CPNE6, CPNE7, CPNE8, CPNE9, CPOX, CPPED1, CPQ, CPSF1, CPSF2, CPSF3, CPSF4, CPSF4L, CPSF6, CPSF7,
CPT1A, CPT1B, CPT2, CPTP, CPVL, CPXM1, CPXM2, CR1, CR2, CRABP1, CRABP2, CRACD, CRACDL, CRACR2A, CRACR2B, CRADD, CRAMP1, CRAT, CRB3, CRBN, CRCP, CREB1, CREB3L1, CREB3L3, CREB3L4,
CREBBP, CREBL2, CRELD1, CRELD2, CREM, CRH, CRHBP, CRHR2, CRIP1, CRIP2, CRIP3, CRISP1, CRISP3, CRISPLD1, CRISPLD2, CRK, CRKL, CRLF1, CRLF3, CRMP1, CRNKL1, CROCC, CROT, CRP, CRPPA,
CRTAC1, CRTAM, CRTAP, CRTC1, CRTC2, CRTC3, CRX, CRY1, CRY2, CRYAB, CRYBA2, CRYBB3, CRYBG1, CRYBG2, CRYBG3, CRYGN, CRYGS, CRYL1, CRYM, CRYZ, CRYZL1, CS, CSAD, CSDC2, CSDE1,
CSE1L, CSF1R, CSF2RB, CSF3, CSF3R, CSGALNACT2, CSK, CSKMT, CSMD1, CSMD2, CSMD3, CSN2, CSNK1A1, CSNK1A1L, CSNK1D, CSNK1E, CSNK1G1, CSNK1G2, CSNK1G3, CSNK2A1, CSNK2A2, CSNK2B, CSPG4, CSPP1, CSRNP1
